Organism: Danio rerio
Source: FishEnrichr library GO Biological Process GeneRIF Predicted zscore
Set type: genes predicted for the term from their co-expression with genes already linked to it

Genes (67):
ajuba, amotl2a, aqp3a, arf1, bace2, boc, cad, cdh1, cdt1, cemip2, col18a1a, creb3l2, ctnna1, dvl2, ehd1b, epcam, ephb4b, esco2, fam53b, fermt2, fgfr1a, foxd3, gpc4, gspt1l, hcfc1a,
heatr1, hspg2, id1, igf2bp1, inppl1a, ippk, kitlga, krt8, lpp, mthfd1b, myh9a, myo5b, ncapd2, ncaph, net1, opn5, otpa, paics, pak2a, panx1a, pard6gb, plod1a, plxnb2a.1, prpf8, ptbp1a,
rac1a, rock2a, ror2, ryk, scn1ba, septin9a, smarca4a, smo, tnpo2a, tp53bp2a, ttk, uhrf1, vangl2, vclb, wls, yap1, ybx1

Set: skeletal muscle cell differentiation (GO:0035914)
